Organism: Homo sapiens
Source: Harmonizome dataset ChEA Transcription Factor Targets
Set type: transcription factor
Association: target gene-transcription factor associations from low-throughput or high-throughput transcription factor functional studies
Measurement: association by data aggregation

Genes (1559):
SND1, GSK3A, PRP4K, SLC25A24, CAPN2, NME1, FMC1, SEC63, ANKRD42, CDKN2C, TERC, CENPV, OSGIN2, DYNC2LI1, RPS27A, LRRC27, ARID4A, YBX3, OGT, MORC3, ZNF84, ZSCAN16, ETV1, BRF2, GNG11,
UGT1A1, KCNK1, FBXO38, EIF2A, DDI1, POLR1C, RACK1, HYPK, DHX38, RPS6, COX20, CELSR3, TIMP2, SYT2, OXR1, APMAP, ERGIC2, ATAD2B, CCDC126, TOP3A, BCL2L12, STK10, PTER, RPL19, CCT5,
PTPN12, USF1, SCAND2P, ZSCAN9, MAN2C1, ISYNA1, MTURN, NELFE, MYOF, MTERF1, G6PC3, RMP64, NGRN, SCFD2, MGAT1, ERCC5, IPO4, SLC13A4, ZNF780A, AP5M1, IL24, C1D, DAPK3, H4C9, ARHGAP12,
PDCD11, HAS2, CCDC3, KCNN1, WWTR1, GRK2, PPP2R5D, SNRPB2, METTL25B, PSMC2, PARN, RGS14, TCF7, ADPRM, ITGB1BP1, PRPF4, LINC00472, SUB1, UQCRH, IRF3, MTMR2, MSX2, HARS2, BAG6, RBM8A,
TLE6, SLC25A18, CHCHD5, MED31, JUN, LNPEP, UFL1, LRRC17, MBOAT7, TAX1BP1, AAR2, RPL23, MLH1, DNAAF1, FAM133B, RPL41, CHUK, TNKS, CNIH1, CYP24A1, ANGPTL2, U2AF2, SF3B1, RSPO2, YKT6,
PLOD3, TOX, TRA2B, ZDHHC14, HIF1A, CD9, PDLIM5, UTP18, RBM22, SNX18, TRMT13, SLX4, PLCD3, LPGAT1, RABGGTB, PTGS2, ZKSCAN8, YWHAZ, SERPINH1, BUD31, GPM6A, H4C8, RBMS1, WNK1, TCF12,
TLCD5, LARS2, DGKA, SLC35A5, EEF1B2, NDUFB3, PCED1B, NFIA, ZNF585B, SH3BP5L, RAB27B, RPL27, EPHA5, ETAA1, PSMB3, MTARC2, SRBD1, TRIM15, SLC11A2, RARB, EGR3, CSRP2, CAAP1, KIFC1, PCM1,
NRDC, SLCO4A1, MTFR2, ELAC2, BTBD2, PPP3R1, C10orf90, THAP5, XAB2, ACTB, ADARB1, ING2, C6orf62, TRMT112, KHDC4, SNX31, CISD1, RAB1A, MYSM1, NUDT21, ARC, YIPF6, ZBTB7B, UTP3, SUN2,
VDAC3, CDCA7L, TOMM20, HNRNPL, LAMB3, PRDX5, ZNF252P, JADE1, COQ10B, TEFM, TNFSF15, NNT, HOXC10, ACOT9, ATP6V1A, PPME1, POGZ, ZFP91, MED13L, COG4, TUFT1, IDNK, CHRNA9, CCPG1, MAGOH,
PNN, PPIF, PER2, MMADHC, PRKAB1, SLC25A46, EEA1, IQCH, VAMP3, CDC45, MON1B, CWF19L2, ATP1A1-AS1, TFCP2, MALAT1, TMEM126A, ZRANB2, MEX3C, PSMD8, MDM4, NUP35, PUM1, AFF4, WDR44, RPS19BP1,
COX17, SSR3, C19orf25, CTDSP1, NRCAM, GORAB, CIMIP4, NEK6, EIF3H, PTBP2, COG1, NDUFA13, PIK3R4, NR4A1, TPX2, ZNF81, PPP4R2, AP1M1, PSMB9, RPS20, DCTN5, KMO, USE1, CSTF3, PRL,
ALKBH5, ACYP2, MLLT11, MAML1, RPP25L, CNTNAP4, PTPN3, USP36, COL23A1, CFAP61, SLC39A9, PHF21A, GOLGA7, GOSR1, UBR4, PJA2, PPP1R12A, PYGB, ZSWIM7, F2RL2, FCF1, TBC1D7, CCNB2, PRUNE1, RWDD2B,
VPS13B, IER3IP1, NSUN2, TPP2, RBM12B, TNPO3, CD44, RBL2, ZNF394, GALC, CGGBP1, SIKE1, C12orf57, CHIC2, RRAGB, MANEA, ERMP1, TMTC4, MPZL3, IGFBP7, ZNF184, PTPRC, POP5, MED19, RACGAP1,
B3GAT3, EPB41L4B, PPARGC1A, TRAPPC2B, RPL6, TMEM70, ZSCAN32, RPS6KA4, IL15, COQ4, SLTM, PARP3, THG1L, PIGB, GIPC2, NEK8, ELP5, SMNDC1, WDR75, NGFR, CTTNBP2NL, ZBTB6, MAPRE3, IDH1, STPG2,
MKRN3, CDC27, CYB5B, DBF4B, TFG, TPRKB, RALY, HAT1, NEDD4, PIK3R1, DCAF1, PHF23, FOXP4, HIKESHI, LLPH, MRPS21, ANKRD17, CHURC1, NFATC2, DCPH1, H2AC11, PPP1R2C, TLE4, GNGT2, RO60,
SF3A3, SMYD2, MAP3K7CL, DCTN4, ACTN1, ZNF222, RIPK2, UBTD2, LRRC8B, PAIP2, PMS2CL, THAP9, ZNF516, UVRAG, PRSS22, ARHGAP5-AS1, RXFP4, RPL23A, HELQ, ITGB8, SORL1, MATR3, NKTR, COX8A, MAGED1,
SLC2A10, ZNHIT1, MOSPD3, ZNF547, KRT10-AS1, MRPS23, TBK1, ADAM9, RPS19, HMBOX1, ZFP36L2, ZNF230, FBXO7, USP8, RPL35A, MGST1, SIGLEC15, GGPS1, MED30, BABAM1, ERBIN, BROX, TK2, XRCC4, SLC30A7,
KPNA4, CYRIB, ZNF384, AKIRIN2, MAPK4, CASP8, TADA3, COX14, ZNF701, METTL18, SLC27A6, TOGARAM1, ZNRF4, JMJD6, MPDU1, GEN1, SEC23IP, PTPN11, DISC2, CHRNA5, PCDH15, TIMM10, NIP7, SYTL2, RGMA,
PLTP, SRF, TACC1, CCDC18, ENO3, ARPC3, GATAD1, LINC01011, INPP4B, BRIP1, RPL37, LINC00589, ZNF460, LOC100129550, CCDC47, RPL38, CDK7, AARSD1, DBI, NPPB, MYC, TUT1, SOWAHB, DIXDC1, RPE,
MAP3K14, DDX39A, FBXL14, STK38L, CDH3, GAR1, CD93, ZNHIT6, PIK3C3, RNF14, MRPS14, ACTR6, ADPRHL1, UBXN8, NES, C1orf74, CELF3, SUPT4H1, CDKAL1, PAPLN, TCIM, ZNF628, RPSA, ZNF321P, KLHL38,
RPS27, EGFL6, CZIB, ALG14, FYN, LOC400940, NIF3L1, ALG9, TBC1D5, KDM3A, SIX3, ECH1, CARNMT1, WDR70, SDF2, FAM3A, PJA1, NUCKS1, PRORP, FBXO11, B3GNT6, ARID2, TM9SF3, CASP4, PPIP5K2,
AMIGO2, TPCN1, CCT2, KCTD20, CYYR1, EBF1, CLPX, STIL, PRTFDC1, ARFIP1, FANCC, CDH23, SNRPC, EIF4A2, JRKL, KDM4C, KLF12, ZC3HC1, NAPEPLD, RPL32, EPRS1, MRPS18B, DDX21, RBM3, MUS81,
FZD7, MRPL10, USO1, MFN1, GEMIN8, CCNH, GNG5, EMG1, KCTD16, RBBP8NL, FBXO36, PIK3R2, TM2D1, LRRC1, CCN1, ACAA1, HMG20A, SNX16, RORC, SERPINE1, CASZ1, UMPS, MTR, ZNF221, TWF1,
ISY1, ADCY9, TUSC3, THRB, LITAF, RBMXL1, CHGB, SIAH1, MIAT, PPP2R1A, EIF6, ATG13, IQGAP1, BANF1, TRMT11, PKIB, MAGED2, CCN2, PFN1, CD2BP2, MSANTD2, RPL26L1, TRIM8, ZNF696, GOLIM4,
RNF20, NDUFC1, ARHGAP11A, AFTPH, NUCB2, SCO1, POLR2K, TP53RK, MYL12A, SNRNP27, EIF2B2, UQCRFS1, ZNF562, SMARCAD1, ZNF490, ACTR3, BACH2, TOMM40, ATAD1, TMCO1, ANAPC15, TPD52, TAF7, TMEM87B, DHX8,
SCAND1, TM9SF2, CHAC2, KMT2E, DNMT1, NGDN, DUSP5, KRT81, MED7, TTC9C, SCNM1, LINC00467, HFM1, EGR1, BLZF1, FAM199X, POP1, TNKS2, LOC729603, MICALL1, TSPAN9, RORB, ATP2B4, TARS1, KLHL20,
ULK4, TMEM167B, SNRPB, HNRNPU, MRPS12, MINDY3, PIH1D1, ZBTB33, TSPAN6, CSNK1G3, ABHD2, ULK4P2, RBM34, GRPEL2, NSUN3, RCC1, TBCE, PPP1R11, TNFSF18, SZT2, MARS1, ITGAV, ZSCAN26, NPM3, UBLCP1,
RPL29, KLF6, MRPL18, PLB1, MROH6, TGS1, RIOK3, BOD1L1, ACOT11, ZKSCAN5, NCKAP1, NOP2, RIMOC1, WDR76, CHM, PLK4, DORIP1, EXOC4, SNRPA1, CALD1, LRP3, ANXA1, TPD52L2, ANKRD11, HAS3,
NDUFS5, ADAMTS6, CDKL3, RBP2, FRA10AC1, NIPA2, RNF7, BICDL3P, RSPH3, PIP5K1A, IER2, HADHB, RPRML, RBBP5, EIF3E, PANK1, FAM168B, MSH3, TPM3, SLC22A15, YBX1, MEAK7, KIAA0930, GARIN3, HS2ST1,
GMEB1, CFAP126, CPT2, EID1, RPF2, CALR3, GPR183, UBE2B, BTAF1, SYVN1, H4C3, DDOST, H2AC17, TFPI, TMEM250, TBC1D22A, ACTL7B, C3orf38, RSPRY1, ZNF12, PGBD4, ACSL1, TRAPPC6B, ZNF322, DPF3,
DCAF13, PLEKHG3, POLR2G, TOMM40L, BRINP2, FIRRM, STK11IP, STUM, FLJ44635, NDUFAF1, SRFBP1, CSNK1A1, MED18, ZKSCAN8P1, OGG1, SLC4A1AP, FHOD3, PLAU, DGUOK, MGME1, PDHX, FLAD1, ZNF408, SV2B, MEX3B,
BPGM, ALKBH8, TBC1D16, GLYCTK, GLS, MTUS1, INAVA, PTGDS, MED29, TPM1, MZF1, BNIP2, ABCC3, BCAR1, C14orf119, SFTA1P, TNR, SHC1, CAPN8, TMEM128, TMEM106A, EYA3, SLC25A36, PANK3, CD69,
TFB1M, ATG5, SUPT6H, FANCL, RNF4, BKGD, ZWILCH, ARPC4, ADAMTS4, RPS14, SLC50A1, CUX1, CENPC, TAF12, THBS1, COXFA4, SF3B6, PDE4DIP, IPO11, ATP7A, FCAMR, FBXO3, OS9, MRPL24, MOB3C,
SYT11, PLXDC2, TBX15, OFD1, ZNF543, CPNE8, KAT7, TNFAIP3, ADAM17, FDPS, TFAP4, BTG1, EHHADH, CRADD, PSMA5, ZFYVE16, ADAMTS20, MAK16, NASP, ZNF585A, RAMAC, MRPL52, KYAT1, BCL10, PRR3,
FAM13B, EGR2, RPL37A, ODAD4, FGF14, UBE2D3, LRPPRC, SF3B3, LINC00339, DHX34, AHR, AKIRIN1, SMC6, EMC4, DTX1, MAP10, SNX11, ANXA2, ZNF175, MAP3K7, SLC4A7, FASN, IFT70B, PAK1IP1, CTU1,
CBLB, MCTS1, MED9, NSMCE1, ZFHX3, PCDH10, MVB12A, EIF3L, NUDCD3, CADM2, PLGRKT, C1orf50, ARID3B, PSMB4, TMED10, B4GALT1, FAABTP, ZC3H13, CACYBP, NAGK, FUBP3, VTA1, TMBIM6, RMI1, BEND5,
NTSR1, SRSF8, URB2, SEC24C, PTRHD1, PAXIP1, DCP1B, ANXA3, EDN1, DDX60L, TRDMT1, PSME4, NICN1, GLIPR1, MED8, RTN2, NUDT12, IRF2BPL, GTF2A1, P4HA1, COX10, ARL14, PFN2, HEXIM1, WDR33,
ITFG2, CMTM3, AFG2B, CARD6, TFCP2L1, H2AC15, RAB40AL, HPS1, TESK1, KNTC1, TBP, FOXJ2, RPS12, GRAMD2B, SNX19, CFAP57, ZNF226, JAG1, TRIP10, ZBTB4, UBXN2B, MED17, ELF2, ARHGEF1, MAFB,
PI15, RPS24, MUL1, CXXC4, BATF2, TMEM44, PTPA, CA12, BCL2L13, DENND1A, SCRN1, MITF, IGBP1, KXD1, EYA1, OTC, RPL27A, CUL2, LZTFL1, FANCM, METTL15, MAD2L1BP, GFM1, RUNDC1, IL12A,
ING4, SNX14, ARF3, PSMC5, PRPF3, GLIPR1L1, PEX39, SPG11, ZNF548, BTD, COX6A1, IGF2BP3, TRAF7, APTX, LSM8, PEX2, MTRF1L, CKS1B, DNAJB4, SNRPG, ZNF45, NCSTN, MEGF8, RAB11B, WDR5B,
DDX47, COLGALT1, LOC100270746, ODF2, PTN, SYT5, ZMYND8, NR3C2, C6orf52, KCNJ16, UBA6, DNAJB9, RNF130, GPATCH11, IFNGR2, MRPS30, CFAP36, RNF19A, PTGER4, PRPF18, TMEM67, ZNF197, ACOT8, RNF181, PCNP,
TMEM184C, PYM1, MOCS3, ANKRD40, WAC, NINJ1, HP1BP3, RIN3, FOSL1, CAP1, TTC32, DDX27, NRSN1, EIF2AK4, PTK2B, LAS1L, TAF1A, FBXO46, DMTF1, PKIA, ORM1, HMGCR, PLEKHG2, RPL13AP20, KIF26B,
PHF5A, DCLK2, JUNB, SLC44A3, ZIC5, OSTCP1, DYNLL1, LAMC2, AHNAK, MAML2, PARP1, SF3B5, F11R, PRKAA1, LRTOMT, FLNA, CCDC190, DYNC1I2, CEP44, COG3, ACHE, ACO2, PPA1, TIGD6, TSG101,
ATP23, COPRS, FOXO3, MSRB3, CD164, GHITM, HOMER1, GATAD2A, CORO1C, UBALD1, THOC5, RPL7L1, EME1, COX7A2, PEX26, SCYL3, WDR27, PHLPP1, KRR1, MICOS10, FIBIN, CLPTM1, ATP5PD, STX6, SYF2,
HNRNPC, CDK13, CTNNB1, STYXL2, ZNF304, COPS6, MTCL2, ADAM10, LRP10, GLIPR1L2, SLC25A32, NOP58, RBM19, MX1, GPR157, MKLN1, ST3GAL4, MIOS, MEN1, C1orf21, RAPGEF6, GATAD2B, ZFP57, DNAJC24, UBOX5,
CEBPB, RPL24, ZNF687, ZNF223, PSMB1, GARRE1, SLC7A1, DENND10P1, SSBP1, PLEKHA2, BRINP1, TM4SF1, MYL11, CCNT1, CSGALNACT1, SCAND3, NEUROG3, GPATCH4, PDLIM4, EIF3F, MTMR4, BRCC3, DARS1, MET, RNF144A,
PIGC, MAPDA, CDC42EP3, SUCLG1, HMGCS1, ODC1, TMEM69, MTIF3, ENAH, APIP, LENG8, PRIM2, CWC25, VIRMA, RREB1, CYFIP1, PRG1, SLC35A4, KCTD10, RNGTT, PLXNB2, NXNL2, MYRIP, DNAAF5, UTP15,
VPS33B, PON1, MSN, ZNF557, OR10A5, DNAJB6, MYL6, TRAPPC9, SST, RGS4, CSNK2B, BLNK, FRRS1, TTC1, TBC1D17, ADM, CPD, LRRC46, FLNB, KLHL9, INO80D, OSBPL10, ZKSCAN3, DHRS7B, EFNB2,
BBIP1, USP1, SDCBP2, SEMA3E, IYD, ERP27, ATE1, SMARCC1, GINS3, MDH2, AAAS, RAD50, PRKCSH, CBR4, CNNM4, CHD1, MCL1, VMP1, TCP1, PRR13, RSU1, UBL7, MTIF2, GPR39, CCDC174,
LOC100268168, WDR37, PPIL1, XPA, LYRM7, BLM, SNRPE, PGM3, OSGEPL1, MRPS22, HOXA9, TSR1, SFI1, TGFA, SNORA3B, M6PR, COQ2, WRAP53, UBE4A, CHMP5, STAT5B, TMCO5A, SEC14L1, OTOR, UTP25,
GIN1, FPGT, ZBTB11, CAMK1G, PHF6, DIAPH1, CERS5, SGK1, PRKACB, RBM28, LDAH, ATF7IP, C2CD2L, MRPL54, CCL21, SNHG20, CBL, UFM1, COA6, WIPF2, GON4L, PMS2P3, ZMAT3, ABRACL, DNAJC3,
MAP1LC3B, KIAA2013, STAC2, LARS1, TAF1, PCGF1, NCAPD2, RIOK1, GABARAPL2, TP63, EIF1AD, KCNB1, ITPRIP, CXCL8, SLC38A1, MICAL2, CDC23, MARK2, VPS25, TSSC4, RPL26, SKIC2, DEK, NRAS, ABI1,
CHORDC1, PSMD6, TBX3, CTNNBIP1, CCN4, ABCC12, APBB2, CDK19, ZNF599, CAB39, CDCA7, CSNK1D, DRC8, IL20RB, H4C5, REV1, FAM32A, EPPK1, USP32, RND3, NOSTRIN, P3H1, MED6, HEXA, MAN1A2,
MIDEAS, MAP3K13, RPS18, DOCK2, RAB11A, XPO1, COPB2, ZBTB44, TNK2, EXOSC10, ZNF684, QPCTL, TNXB, IK, MEIS1, WWC3, PLP2, PFDN1, RPL10, CAPZA1, TBC1D31, SMUG1, MAGEF1, TNRC6B, LIMA1,
DNTTIP2, NFKBIL1, ZNF791, GFRA1, CHCHD2, RFX5, SLC38A10, TIPRL, PHLDB1, SETDB1, ORC4, ZNF274, ORC3, AP1AR, ATP2A2, UTP6, ATG14, ZNF121, ETS2, SRSF4, H2BC12, ARF4, ZNF214, RAB20, KLHL28,
LINC03040, VCL, ANKRD46, LRRC28, BRIX1, SON, WDR36, ACOX3, FAM111A, UBE2V1, GFOD1, NR1H2, VOPP1, HIF1AN, SERTAD1, IRS1, CCBE1, UNG, PDGFC, DAD1, SF1, VPS37B, AJAP1, UBE2A, ERRFI1,
KRTAP5-1, FAM120C, CIZ1, MED11, GRWD1, NUP54, XRCC5, DLG1, CLK1, HTR7, GTF2B, AVL9, ARL6, EPB41, ZMPSTE24, E2F4, UPF2, NUDT5, DCHS2, HINT3, BLOC1S1, MATN1, CMC1, ALKBH6, CARD8,
MIA3, HSPA4, NT5DC3, ZSCAN22, OGFOD2, TRIM39, PARS2, DCUN1D5, ACTN4, CAMSAP1, HMBS, RTN4, KCNK9, DHPS, ABT1, SRSF5, SPATS2L, MINDY2, KDM5C, TEDC1, HDAC11, NCALD, DAB2, ISCU, EAF1,
FBXO15, GPAT3, NLK, NPAS2, RGS7, CDK17, PLS3, ATM, TMCC3, PELI2, PLEKHG6, VPS41, UTP23, PRRG2, SPICE1, COPS7A, THUMPD3, SAP30BP, POLQ, SGO2, ELL2, RNF216, ATF7, RBBP4, ABHD4,
PLD5, ANXA5, PLOD1, LHFPL7, DTWD1, METTL14, UFC1, CDH22, TSLIG1, SNIP1, FBXW10B, STEEP1, NR2C2, LMLN, HSPA4L, TMPPE, ZBTB37, ZNF227, METTL13, CDH18, MYO5C, ANKRD34A, AZIN1, PRICKLE2, ZNF586,
DCSTAMP, IARS2, PIK3C2A, ALDH16A1, LDLR, SRPX2, RPL34, TAB2, SEC61G, PDE12, VGLL3, NR2C1, ZNF839, PPL, TSPAN3, ZNF679, MYO10, GPR142, RNF167, OLFM1, PCA3, PMF1, LINC01600, LCP2, MCFD2,
TEX261, TTC7B, RAB43, MORF4L2, NRP2, RFC4, C6orf89, COX18, TYW2, JARID2, MLEC, RRAS2, UNC45A, RPL30, BCL2L14, ZNF79, PGGT1B, WDR4, APOM, PCDHGA1, TMX1, LNX1, GGA1, ATG4C, ARL5B,
PPARG, BBS4, COPG1, CSPP1, KLHDC4, WDR55, PERP, PPP1R2, DBR1

Set: ELK1
ELK1, member of ETS oncogene family. This gene is a member of the Ets family of transcription factors and of the ternary complex factor (TCF) subfamily. Proteins of the TCF subfamily form a ternary complex by binding to the the serum response factor and the serum response element in the promoter of the c-fos proto-oncogene. The protein encoded by this gene is a nuclear target for the ras-raf-MAPK signaling cascade. This gene produces multiple isoforms by using alternative translational start codons and by alternative splicing. Related pseudogenes have been identified on chromosomes 7 and 14. [provided by RefSeq, Mar 2012] (NCBI Entrez Gene Database, 2002)
Link: http://www.ncbi.nlm.nih.gov/gene/2002
